GO term: (1->3)-beta-D-glucan biosynthetic process
Species: Candida tropicalis MYA-3404
Database: Gene Ontology annotations
Description: The chemical reactions and pathways resulting in the formation of (1->3)-beta-D-glucans, compounds composed of glucose residues linked by (1->3)-beta-D-glucosidic bonds.
Identifier: GO:0006075
Synonyms: 1,3-beta-D-glucan biosynthetic process; 1,3-beta-glucan anabolism; 1,3-beta-glucan biosynthesis; 1,3-beta-glucan formation; 1,3-beta-glucan synthesis; beta-1,3 glucan anabolism
Parent terms: is a (1->3)-beta-D-glucan metabolic process; is a beta-glucan biosynthetic process
Aspect: biological process
Evidence codes: IEA electronic annotation

Genes annotated directly: acts upstream of or within, IEA (4):
GSL1, CTRG_04661, GSL2, RHO1
